Organism: Aspergillus nidulans FGSC A4
Source: Gene Ontology annotations
Aspect: biological process
Evidence codes: IBA biological aspect of ancestor; IEA electronic annotation; ISM sequence model

Genes annotated directly (3):
- ANIA_01333 (protein tctexA): involved in, IBA
- ANIA_03185 (protein arp11): involved in, IBA
- uncA (kinesin-3 motor protein uncA): involved in, IEA | acts upstream of or within, ISM PMID:19037104

Genes annotated directly: involved in, IBA; IEA (8):
- ANIA_03124 (kinesin family protein)
- ANIA_03721 (kinesin family protein)
- ANIA_04664 (protein nudN)
- ANIA_05343 (protein kinA)
- ANIA_06875 (kinesin family protein)
- kipA (protein kipA)
- klpA
- nudA (dynein heavy chain)

Genes annotated directly: involved in, IEA (4):
ANIA_03970, bimC, kipB, uncB

Further genes annotated to more specific terms (26):
- alpA (protein alpA)
- ANIA_00143 (DASH complex subunit DAD3 family protein)
- ANIA_01953 (actin-related protein ArpA)
- ANIA_02101 (protein migA)
- ANIA_02247 (uncharacterized protein)
- ANIA_02686 (DASH complex subunit DAD1)
- ANIA_03589 (dynactin subunit 2)
- ANIA_04612 (DASH complex subunit SPC19)
- ANIA_04961 (DASH complex subunit DUO1)
- ANIA_05082 (uncharacterized protein)
- ANIA_05873 (protein gcpB)
- ANIA_06323 (protein nudM)
- ANIA_08719 (DASH complex subunit HSK3 family protein)
- ANIA_08874 (dynamin-related GTPase DNM1)
- ANIA_10627 (tubulin alpha chain)
- ANIA_10804 (battenin family protein)
- ANIA_11344 (DASH complex subunit DAD4)
- benA
- eb1 (microtubule-binding protein BIM1)
- nudC (protein nudC)
- nudE
- nudF (dynein regulator nudF)
- nudG (dynein light chain nudG)
- nudI (protein nudI)
- tubA
- tubB

GO term: microtubule-based movement
A microtubule-based process that results in the movement of organelles, other microtubules, or other cellular components. Examples include motor-driven movement along microtubules and movement driven by polymerization or depolymerization of microtubules.
Identifier: GO:0007018
Parent terms: is a microtubule-based process
Child terms with annotated genes: transport along microtubule (22); establishment of mitochondrion localization, microtubule-mediated (1); microtubule sliding (2); chromosome movement towards spindle pole (3); microtubule polymerization based movement (5); spindle pole body-led chromosome movement during mitotic interphase (1)
